# METHYL VINYL KETONE

Organism: Homo sapiens
Source: DSigDB
Evidence: PubChem bioassay activity

Targets (1):
- ALDH1A1 (aldehyde dehydrogenase 1 family member A1): Potency 19.9526 uM
